Organism: Homo sapiens
Source: Gene Ontology annotations
Aspect: molecular function
Evidence codes: EXP inferred from experiment; IBA biological aspect of ancestor; IDA direct assay; IEA electronic annotation; ISS sequence or structural similarity; TAS traceable author statement

Genes annotated directly (2):
- AGK: enables, IEA; ISS; IBA
- CERK: enables, IDA PMID:11956206; IDA PMID:16269826; IDA (has input N-hexadecanoylsphingosine; has output N-hexadecanoylsphingosine 1-phosphate(2-)) PMID:16269826; EXP PMID:19168031; 4 more

GO term: ceramide kinase activity
Catalysis of the reaction: an N-acylsphing-4-enine + ATP = ADP + an N-acylsphing-4-enine 1-phosphate + H+.
Identifier: GO:0001729
Parent terms: is a lipid kinase activity
